Compounds and their targets, Probes & Drugs
Organism: Homo sapiens

PD014308: NS1 (biochemical pActivity 5.6)
PD231891: NS1 (biochemical pActivity 5.6)
WAY-625264: NS1 (biochemical pActivity 5.6); IMPA1 (biochemical pActivity 6.1); AMPC (biochemical pActivity 4.4)
PD229403: NS1 (biochemical pActivity 5.65); FBA (biochemical pActivity 4.7)
PD227771: NS1 (biochemical pActivity 5.65); FTL (biochemical pActivity 4.5); AMPC (biochemical pActivity 4.4)
WAY-332042: NS1 (biochemical pActivity 5.65); TGR (biochemical pActivity 4.25)
WAY-300452: NS1 (biochemical pActivity 5.7)
PD230068: NS1 (biochemical pActivity 5.7)
WAY-332270: NS1 (biochemical pActivity 5.7); AMPC (biochemical pActivity 5.05)
PD231910: NS1 (biochemical pActivity 5.7); MAPT (biochemical pActivity 6.7)
PD231352: NS1 (biochemical pActivity 5.8); FTL (biochemical pActivity 4.65)
WAY-300386: NS1 (biochemical pActivity 5.9)
WAY-321091: NS1 (biochemical pActivity 6.0)
PD230528: NS1 (biochemical pActivity 6.0)
PD231668: NS1 (biochemical pActivity 6.05)
PD227256: NS1 (biochemical pActivity 6.4)
PD229370: NS1 (biochemical pActivity 6.4)
PD232480: NS1 (biochemical pActivity 6.4)
PD229344: NS1 (biochemical pActivity 6.45)
PD232526: NS1 (biochemical pActivity 6.45); HPGD (biochemical pActivity 4.75); SMN1 (biochemical pActivity 8.55)
WAY-301125: NS1 (biochemical pActivity 6.5)
PD226762: NS1 (biochemical pActivity 6.5)
PD231876: NS1 (biochemical pActivity 6.5)
PD188078: NS1 (biochemical pActivity 6.5); GRM1 (cellular pActivity 5.16)
PD229987: NS1 (biochemical pActivity 6.5); RORC (biochemical pActivity 4.5)
PD233202: NS1 (biochemical pActivity 6.5); TGR (biochemical pActivity 6.85); IMPA1 (biochemical pActivity 4.6)
PD226792: NS1 (biochemical pActivity 6.55)
AcAsp-Glu-Dif-Glu-Cha-Fab: NS3 (biochemical pActivity 11.0)
PD075896: NS3 (biochemical pActivity 4.07)
AMICARBALIDE: NS3 (biochemical pActivity 4.32)
PD194022: NS3 (biochemical pActivity 4.59)
PD201623: NS3 (biochemical pActivity 4.69)
AcDif-Ile-Cha-Cys: NS3 (biochemical pActivity 4.99)
SCH-68631: NS3 (biochemical pActivity 5.16); CTNNB1 (biochemical pActivity 5.62); TCF4 (biochemical pActivity 5.62)
PD180144: NS3 (biochemical pActivity 5.24)
AcDif-Glu-Cha-Cys: NS3 (biochemical pActivity 5.39)
Ac-Glu-Cha-Cys: NS3 (biochemical pActivity 5.39)
PD140271: NS3 (biochemical pActivity 5.52)
PD060157: NS3 (biochemical pActivity 5.66); NS5B (cellular pActivity 5.07)
PD059592: NS3 (biochemical pActivity 5.66); NS5B (cellular pActivity 5.77)
